Disease: syndromic microphthalmia 6
Species: Xenopus laevis
Database: Alliance of Genome Resources disease annotations
Description: A syndromic microphthalmia characterized by clinical anophthalmia or microphthalmia, retinal dystrophy, and/or myopia, associated in some cases with cerebral anomalies that has material basis in heterozygous mutation in the BMP4 gene on chromosome 14q22.2.
Identifier: DOID:0111805
Synonyms: Anophthalmia, Clinical, With Micrognathia, Malformed Ears, Digital Anomalies, And Abnormal External Genitalia; Bakrania-Ragge syndrome; BMP4-RELATED SYNDROMIC MICROPHTHALMIA; MCOPS6; Microphthalmia And Pituitary Anomalies; microphthalmia with brain and digit anomalies
Parent terms: is a autosomal dominant disease; is a syndromic microphthalmia; is a Urogenital Abnormalities; is a Congenital Limb Deformities; is a Nervous System Malformations
Evidence codes: IEA electronic annotation

Associated genes (2):
- bmp4.L (bone morphogenetic protein 4 L homeolog): implicated via orthology, IEA based on BMP4 (Hsa)
- bmp4.S (bone morphogenetic protein 4 S homeolog): implicated via orthology, IEA based on BMP4 (Hsa)
